Organism: Drosophila melanogaster
Source: Gene Ontology annotations
Aspect: biological process
Evidence codes: IMP mutant phenotype

Genes annotated directly (1):
- Nup214 (Nucleoporin 214kD): involved in, IMP PMID:17032737

GO term: protein localization to nuclear pore
A process in which a protein is transported to, or maintained in, a nuclear pore.
Identifier: GO:0090204
Synonyms: protein localisation to nuclear pore
Parent terms: is a protein localization to nuclear envelope
